# decreased subtelomeric heterochromatin RNA level

Organism: Schizosaccharomyces pombe
Source: PomBase single-locus phenotype annotations

A cell phenotype in which the amount of RNA derived from subtelomeric heterochromatin regions is lower than normal. Total RNA or a specific RNA, such as the mRNA transcribed from a gene of interest, may be affected.

Genes whose perturbation gives this phenotype (1):
- set1 (histone H3-K4 methyltransferase Set1): set1-RRM2delta (fusion_or_chimera, Knockdown, quantitative PCR) PMID:25356590

Identifier: FYPO:0008247
Parent terms: is a decreased RNA level during vegetative growth
